GOBP_OTIC_VESICLE_MORPHOGENESIS
Homo sapiens, MSigDB 2026.2.Hs, GO biological process

otic vesicle morphogenesis

Exact source: GO:0071600

Members (6):
- CEP290 (centrosomal protein 290)
- FGFR2 (fibroblast growth factor receptor 2)
- PROX1 (prospero homeobox 1)
- SOX9 (SRY-box transcription factor 9)
- STOX1 (storkhead box 1)
- TCAP (titin-cap)
